# adherens junction assembly

Organism: Homo sapiens
Source: Harmonizome dataset GO Biological Process Annotations 2023
Set type: biological process
Association: gene-biological process associations from curated gene annotations
Measurement: association by literature curation

The aggregation, arrangement and bonding together of a set of components to form an adherens junction. An adherens junction is a cell junction at which the cytoplasmic face of the plasma membrane is attached to actin filaments. (Gene Ontology, GO_0034333)

Genes (10):
ACTB CTNNB1 JAM3 PAK2 PIP5K1C RAMP2 SMAD7 TBCD VCL ZNF703

Link: http://amigo.geneontology.org/amigo/term/GO_0034333
